Organism: Homo sapiens
Source: Enrichr library BioPlex 2017
Set type: proteins that physically interact with the named protein or belong to its complex
Resource: http://bioplex.hms.harvard.edu/

Genes (19):
ADGRE5 ADGRG5 EDNRA FPR2 GPR52 HTR2C OPRM1 PCDHAC2 SLC22A16 SLC22A9 SLC34A2 SLC7A1 SLCO1B1 SYNE4 SYPL2 TACR1 VIPR1 VIPR2 ZFYVE27

Gene list: SYNGR2
